# hsa-miR-4264

Organism: Homo sapiens
Source: Harmonizome dataset TargetScan Predicted Conserved microRNA Targets
Set type: microRNA
Association: target gene-microRNA associations predicted using conserved miRNA seed sequences
Measurement: association by computational motif search

Genes (212):
TSPAN2, PTPRG, NCK1, TIPE2, PPP1R12A, TAF12, SYT1, ARL6IP6, NFAT5, CYRIB, CSN2, TMEM248, CALM3, KLHL2, KALRN, SYNPO2, TMEM238, TRAPPC8, FBXO42, SLC24A3, SMG5, ABCA8, ADIPOR2, KIAA1671, G3BP2,
EEF1D, TSHZ2, NSD2, SMG7, NR1H3, TMEM150C, ASGR2, MID1, SORL1, MOB3B, CALCR, MAP1A, CDK17, RUSC2, SNRPE, TFAP2B, EMSY, B4GALT2, PPFIA3, ADD2, STK35, MLLT6, PKIG, ADORA2A, CEBPD,
MIMS1, FAM171B, ACACA, ACSL6, LDB1, ABHD12, PHIP, LINC02872, TIGIT, DDX3X, FRAS1, DDX3Y, ARHGAP31, SCARA5, LOC253044, ATG4A, THBS1, COL9A2, ACAN, CCM2L, SYS1, PTGFRN, GATAD2A, EHD1, NALF2,
VAPA, ZIC3, ADGRG1, AEBP2, MIER1, TMEM178B, PRKACB, BTG1, FRMD4A, KPNA4, SSR1, PHAX, PDE3B, SMDT1, HYCC2, GLG1, SEMA4G, SNN, RPA1, NCAM1, ATP2B1, TNFRSF19, RBM14, CDC27, SEC61A1,
LHX2, ATP13A1, WNT10B, RANBP10, ATP2B4, TNRC6B, MPZ, PRKAR2B, MYLIP, UBE2W, CZIB, ZC3H10, MIDN, CLCN5, DENR, MSI1, KIF5A, ELOVL1, ITPR2, KCNK3, ENG, ARK2C, PARS2, FBXL19, KATNBL1,
CNOT2, ABL2, H2AX, CALU, TGFBR1, CDH12, CPEB3, STK40, RAB4B, ARL15, FOXO1, ARHGAP26, AHDC1, EGR3, TENM2, RIOX2, JAG1, CSRNP3, UCK1, PPP6R1, DUSP16, EYA1, NFIX, NDST1, SHISA9,
SPEG, ENTPD1, DMPK, KPNA1, MAPRE1, DDA1, KPNA6, SLCO3A1, ELAVL2, KLHL15, ERG, GLI3, MFAP3L, MTMR6, SPPL3, PXN, TRAF4, HTRA3, INO80, BSN, CREB3L2, TFRC, LEP, PUM2, FNBP1,
HCFC2, PRSS8, PRPF40A, BCAT1, CRTAP, KLF12, CALR, INTS6, SCARA3, SLC7A14, RNF40, SETD6, NPNT, ATF7, LRFN1, SENP5, SLC5A3, ARNT, SLC4A1, TMEM164, DYRK1A, CD84, HS2ST1, CPEB4, IGFBP5,
SMC1A, SOCS4, WWTR1, CNP, TMEM127, SP1, ANKRD52, SCRT2, HIC1, SCAI, ERC1, KSR2

Link: http://www.targetscan.org/cgi-bin/targetscan/vert_70/targetscan.cgi?mirg=hsa-miR-4264
